# Hsf (Heat shock factor)

Organism: Drosophila melanogaster
Source: TFLink, small- and large-scale evidence

Targets (413):
128up, ABCB7, ABCB7-RA, ABCB7-RB, ACXD, alpha-Man-IIb, alpha-Spec, Aps, Asator, AspRS, Atg18a, Atg6, ATPsynC, ave, Axn, bark, BCAS2, bcd, BcDNA.GH05095, BcDNA.GH06193, beat-Ia, beat-Ia-RA, BI-1, Bin1, bl-RB,
brwl, bug, cac, Calr, CCT5, Cct5-RB, CCT8, Cdc6, Cdc7, CenG1A, CG10077, CG10237, CG10237-RC, CG10324, CG10576, CG10600, CG10602, CG11035, CG11760, CG12224, CG12224-RA, CG12236, CG12699-RA, CG12715, CG12986,
CG13071, CG13087-RA, CG13226, CG13226-RA, CG13321, CG13481, CG13713, CG13800-RA, CG13896, CG14089, CG14089-RA, CG1416, CG14200, CG14200-RA, CG14327, CG14395, CG14636, CG14965, CG14990, CG14990-RA, CG15025, CG15043, CG15133, CG15212, CG16721,
CG17002, CG17190, CG17283, CG17283-RA, CG17570, CG17778, CG18125-RA, CG18266, CG1910, CG2608, CG2972, CG2993, CG30015, CG30016, CG30075, CG30156, CG30349, CG30460, CG30460-RA, CG30460-RB, CG31279, CG31279-RB, CG32194, CG3226, CG32276,
CG32306-RD, CG32685-RC, CG32706, CG32782-RC, CG33110, CG33111, CG33170, CG33170-RA, CG33230, CG33232-RA, CG33285, CG3358, CG34029-RA, CG3407, CG34185, CG34247, CG3829, CG3884, CG3884-RB, CG42568, CG42662, CG43658, CG43886, CG4476, CG4496,
CG45088, CG46311, CG46385, CG4836, CG5290, CG5388, CG5953, CG6191, CG6195, CG6301, CG6424, CG6465, CG6928, CG7133, CG7692, CG7785, CG8079, CG8249, CG8278, CG8366, CG8468, CG8531, CG8861, CG9018, CG9646,
CG9674, CG9686, CG9837, CG9948, Chchd2, CheB93b, CheB93b-RA, CHMP2B, Clamp, crp, CtsL1, CycG, CYLD, dco, Diap2, Dlic, dlt, DnaJ-1, DnaJ-60, DnaJ-H, DnaJ-H-RB, Doa, dome, dpr2, Dref,
Droj2, Dus2, e(r), E23, E2f1, eEF1alpha1, eIF1, eIF2Bbeta, eIF4G2, eIF5, elav, elB, Ent2, ERR, ey, Fam92, fand, fau, Fbxl4, Fer1HCH, Fer1HCH-RB, Fer2LCH, Fhos, for, Fur1,
fws, galectin, galectin-RA, gb, Gcn2, Gprk2, grp, gry, gry-RB, gs, GstD10, GstD7, GstE14, GstO3, gt, gwl, Hers, His4:CG31611, Hml, HnRNP-K, Hsc70-3, Hsc70-4, Hsp110, Hsp22, Hsp23,
Hsp26, Hsp27, Hsp68, Hsp70Aa, Hsp70Ab, Hsp70Ba, Hsp83, htk, IA-2, ImpL2, InR, jigr1, kay, Kdm2, Keap1, KLHL18, kmr, koko-RF, l(1)G0320, l(2)efl, l(3)82Fd-RB, l(3)82Fd-RG, l(3)82Fd-RJ, l(3)82Fd-RM, l(3)82Fd-RN,
l(3)82Fd-RQ, lace, LanB2, lawc, lectin-28C, lobo, Marf1, mbf1, mdy, Med, MESR4, MESR4-RB, mew, MFS14, Mgat2, MICAL-like, Mlf, Moe, Mppe, mRpL13, mRpL23, mRpL41, mRpS21, mRpS23, mtd,
Mtpalpha, mtSSB, Mur11Da, mus302, myo, N, nclb, nej, nero, NLaz, Nmda1, nmdyn-D7, Nop17l, Nph, Nrt, nudC, nxf4, Obp50e, Obp83cd, Oda, Orcokinin, ORF1, osk, Paip1, Parp16,
Pdk1, pds5, PEK, pes, Pgant4, Pgk, PGS1, ph-p, phr6-4, Pisd, PK1-R, pkaap, PlexB, PNPase, put, put-RA, RabGGTa, RanGAP, rdgA, Reck, Reg-2, Regnase-1, retinin, RluA-1, Rnf11,
ro, RpL13, RpL17, RpL18A, RpL28, RpL4, Rpn13, RpS10a, RpS28a, RpS28b, RpS3A, RpS5a, Rtnl1, Rtnl1-RD, rtv, sax, sax-RA, sax-RB, Sc2, Sc2-RA, SdhC, SelT, Send2, Sf3a1, Sfxn2,
sgll, Sgt1, Sirt1, sky, SMC1, SNCF, SNF4Agamma, sni, solo, Sox102F, sp3, SpdS, spi, SPoCk, SPoCk-RC, sra, ssp, step, Stip1, stv, Sur-8, Svil, T48, Tak1, Tango4,
Tcs5, Tctp, tefu, TfIIEalpha, TfIIS, tHMG1, Tim17b1, Tlk, tlk-RC, toc, toc-RF, Top1, Tpst, Trmt6, Trpm, tun, Txl, U2af38, Ubi-p63E, Ugalt, Ugt316A1, Ugt35D1, unc-5, ush, Usp30,
Usp47, Vajk2, vas, VhaAC39-2, vimar, Vps13D, Vps33B, Vti1b, wech, wgn, Xbp1, ZAP3, Zip102B
